# Leukemia

Organism: Homo sapiens
Source: Harmonizome dataset HuGE Navigator Gene-Phenotype Associations
Set type: phenotype
Association: gene-phenotype associations by automated GWAS curation
Measurement: genetic association by text-mining

A cancer that affects the blood or bone marrow characterized by an abnormal proliferation of blood cells. (Human Disease Ontology, DOID_1240)

Genes (403):
ABCB1 ABCC4 ABCG2 ABHD16A ABO ACAA1 ACAD11 ACE ADAM19 ADAP1 ADH1C AKR1C3 ALOX12 ALOX12B ALOX15 ALOX15B ALOX5 ALOX5AP ALOXE3 APEX1 APOA2 ARID5B ARL6IP5 ASXL1 ATG9B
ATM BCL10 BCL7A BDNF BPI C1D C1QA C1QB C1QBP C1QC C1RL C1S C2 C3 C4BPA C4BPB C5 C5AR1 C6 C7 C8A C8B C8G C9 CARD11
CASP10 CASP14 CASP7 CASP8AP2 CAV1 CCL1 CCL11 CCL13 CCL18 CCL2 CCL20 CCL24 CCL26 CCL5 CCL7 CCL8 CCR1 CCR3 CCR4 CCR6 CCR7 CCR8 CCR9 CD14 CD180
CD209 CD28 CD4 CD40 CD46 CD5 CD55 CD79B CD81 CD93 CDA CEBPE CFB CFLAR CHIT1 CHUK CLCA1 CLCA2 CNTNAP1 COL18A1 CORO1C CRHR1 CRP CSF3R CTNNB1
CXCL8 CXCR1 CXCR2 CYBA CYP1A1 CYP21A2 CYP2B6 CYP2C19 CYP2D6 CYP2E1 CYP3A4 CYP3A5 DAB2 DEF6 DEFA3 DEFA4 DEFA5 DEFA6 DEFB1 DEFB118 DEFB119 DEFB126 DEFB127 DHX33 DLG5
DNMT3B DOK2 EPHX1 ERCC2 ERCC5 EZH2 F5 FADD FAS FASLG FCER1A FCER1G FCER2 FCGR2A FCGR3A FCGR3B FCGRT FGF2 FKBP5 FLJ90680 FLT3 FOXJ2 FOXP3 GGCT GGH
GLS GPR108 GSTM1 GSTP1 GSTT1 HES7 HFE HGF HLA-A HLA-B HLA-C HLA-DPA1 HLA-DPB1 HLA-DQA1 HLA-DQB1 HLA-DRB1 HSPA6 ICAM1 ICAM2 ICAM3 ICAM4 ICAM5 IDH1 IDH2 IKBKB
IKZF1 IL10 IL10RA IL10RB IL11RA IL12A IL12B IL12RB1 IL12RB2 IL15 IL17C IL18 IL19 IL1A IL1B IL1R1 IL1R2 IL1RAP IL1RN IL2 IL4 IL4R IL5 IL6 IL6R
IL6ST IL9 INSL3 IRAK2 IRAK3 IRAK4 IRF4 ITGB2 JAK2 JAK3 KIR2DL1 KIR2DL2 KIR2DL3 KIR2DL4 KIR2DL5A KIR2DL5B KIR2DP1 KIR2DS1 KIR2DS2 KIR2DS3 KIR2DS4 KIR2DS5 KIR3DL1 KIR3DL2 KIR3DL3
KIR3DP1 KIR3DS1 KLK1 KLK15 KLK2 KLK4 KLK6 KLK7 KLKB1 KRAS LBP LEP LEPR LIG4 LMAN1 LPO LTA LTBR LY6G6D LY96 MAL MASP1 MASP2 MBL2 MBP
MC4R MDM2 MEFV MGMT MIF MLH1 MLLT3 MPO MRE11 MSH2 MTHFR MUC6 MUC7 MYC MYD88 NAB2 NAT2 NBN NCF2 NCF4 NDUFS2 NFKB1 NFKB2 NFKBIA NFKBIE
NFRKB NIPAL4 NOD1 NOD2 NOS1 NOS2 NOS3 NQO1 NQO2 NRAS NUDT6 OR10J3 PDCD10 PECAM1 PFKFB2 PTGDR PTGDR2 PTPN11 PTPRC RAC1 RAC2 RAD50 RAD51 RAET1L RAG1
RAG2 RAVER1 REL RELA RELB RFC1 RIPK1 RPS19 RPS4XP13 RUNX1T1 SCAF4 SCGB1A1 SCNN1A SDF4 SECTM1 SELE SELP SELPLG SENP3 SERPINB2 SERPINB3 SERPINC1 SERPINE1 SERPING1 SERPINI1
SLC2A11 SLC6A4 SOCS1 SOCS2 SOCS3 SOCS4 SOD1 SOD2 SOD3 SRSF2 STAT1 STAT2 STAT3 STAT4 STAT5A STAT5B STAT6 TAF1 TANK TET2 TFRC TGFB1 TICAM1 TLR1 TLR10
TLR2 TLR3 TLR4 TLR6 TLR9 TMCO6 TNF TNFRSF10B TNFRSF10C TNFRSF10D TNFRSF12A TNFRSF13B TNFRSF13C TNFRSF14 TNFRSF17 TNFRSF18 TNFRSF1B TNFRSF25 TNFRSF8 TNFRSF9 TNFSF10 TNFSF13B TNFSF14 TNFSF18 TNFSF4
TNFSF8 TNFSF9 TOLLIP TP53 TPMT TRADD TRAF2 TRAF5 TRAF6 TRAM1 TRPM5 TSLP TWF1 TWF2 TYK2 TYMS U2AF1 VCAM1 VDR WDHD1 WHR1 XDH XRCC1 XRCC3 XRCC4
XRCC6 ZNF76 ZP1
